GO term: phosphatase inhibitor activity
Species: Homo sapiens
Database: Gene Ontology annotations
Description: Binds to and stops, prevents or reduces the activity of a phosphatase.
Identifier: GO:0019212
Parent terms: is a enzyme inhibitor activity; is a phosphatase regulator activity
Child terms with annotated genes: pseudophosphatase activity (2); protein phosphatase inhibitor activity (44)
Aspect: molecular function
Evidence codes: IBA biological aspect of ancestor; IDA direct assay; IEA electronic annotation; ISS sequence or structural similarity

Genes annotated directly (10):
- ANP32E (acidic nuclear phosphoprotein 32 family member E): enables, ISS; IBA; IEA
- ARPP19 (cAMP regulated phosphoprotein 19): enables, ISS
- CTNND1 (catenin delta 1): enables, IDA (part of endothelial cell) PMID:20123964
- ENSA (endosulfine alpha): enables, ISS
- PPP1R14B (protein phosphatase 1 regulatory inhibitor subunit 14B): enables, IEA
- PPP1R14C (protein phosphatase 1 regulatory inhibitor subunit 14C): enables, IEA
- PPP1R17 (protein phosphatase 1 regulatory subunit 17): enables, IEA
- STYXL1 (serine/threonine/tyrosine interacting like 1): enables, IDA (has input PTPMT1) PMID:24709986
- TESC (tescalcin): enables, ISS; IBA
- URI1 (URI1 prefoldin like chaperone): enables, IBA

Further genes annotated to more specific terms (40):
- BOD1 (biorientation of chromosomes in cell division 1)
- CABIN1 (calcineurin binding protein 1)
- CIP2A (cellular inhibitor of PP2A)
- CRY2 (cryptochrome circadian regulator 2)
- HSP90B1 (heat shock protein 90 beta family member 1)
- LGALS3 (galectin 3)
- LMTK2 (lemur tail kinase 2)
- MGAT5 (alpha-1,6-mannosylglycoprotein 6-beta-N-acetylglucosaminyltransferase)
- MYOZ1 (myozenin 1)
- PABIR1 (PP2A Aalpha (PPP2R1A) and B55A (PPP2R2A) interacting phosphatase regulator 1)
- PABIR2 (PABIR family member 2)
- PABIR3 (PABIR family member 3)
- PPME1 (protein phosphatase methylesterase 1)
- PPP1R10 (protein phosphatase 1 regulatory subunit 10)
- PPP1R11 (protein phosphatase 1 regulatory inhibitor subunit 11)
- PPP1R14A (protein phosphatase 1 regulatory inhibitor subunit 14A)
- PPP1R14D (protein phosphatase 1 regulatory inhibitor subunit 14D)
- PPP1R1A (protein phosphatase 1 regulatory inhibitor subunit 1A)
- PPP1R1B (protein phosphatase 1 regulatory inhibitor subunit 1B)
- PPP1R1C (protein phosphatase 1 regulatory inhibitor subunit 1C)
- PPP1R2 (protein phosphatase 1 regulatory inhibitor subunit 2)
- PPP1R26 (protein phosphatase 1 regulatory subunit 26)
- PPP1R2B (PPP1R2 family member B)
- PPP1R2C (PPP1R2 family member C)
- PPP1R2P1 (protein phosphatase 1 regulatory inhibitor subunit 2 pseudogene 1)
- PPP1R8 (protein phosphatase 1 regulatory subunit 8)
- PPP1R9B (protein phosphatase 1 regulatory subunit 9B)
- PPP4R4 (protein phosphatase 4 regulatory subunit 4)
- PRR3 (proline rich 3)
- PTN (pleiotrophin)
- RCAN1 (regulator of calcineurin 1)
- SAG (S-antigen visual arrestin)
- SET (SET nuclear proto-oncogene)
- SIRPA (signal regulatory protein alpha)
- STYX (serine/threonine/tyrosine interacting protein)
- TIPRL (TOR signaling pathway regulator)
- TPRN (taperin)
- TRIR (telomerase RNA component interacting RNase)
- YWHAB (tyrosine 3-monooxygenase/tryptophan 5-monooxygenase activation protein beta)
- YWHAE (tyrosine 3-monooxygenase/tryptophan 5-monooxygenase activation protein epsilon)
